Organism: Gallus gallus
Source: Gene Ontology annotations
Aspect: biological process
Evidence codes: IEA electronic annotation

Genes annotated directly (1):
- HTT (huntingtin): involved in, IEA

GO term: positive regulation of CAMKK-AMPK signaling cascade
Any process that activates or increases the frequency, rate or extent of CAMKK-AMPK signaling cascade.
Identifier: GO:1905291
Synonyms: up regulation of CAMKK-AMPK signaling cascade; up-regulation of CAMKK-AMPK signaling cascade; upregulation of CAMKK-AMPK signaling cascade
Parent terms: is a positive regulation of calcium-mediated signaling; is a regulation of CAMKK-AMPK signaling cascade
Regulates: positively regulates CAMKK-AMPK signaling cascade
